RPL22L1 (Homo sapiens): relations recorded in curated interaction databases

RPL22L1 interacts with ACE2 (BioGRID) [PMID 36057605]; ARHGAP36 (IntAct/BioGRID) [PMID 32203420]; ARHGEF16 (BioGRID) [PMID 32203420]; BRD1 (IntAct/BioGRID) [PMID 27142060]; CALM1 (BioGRID) [PMID 35271311]; CALM2 (BioGRID) [PMID 35271311]; CALM3 (BioGRID) [PMID 35271311]; CAND1 (IntAct/BioGRID) [PMID 21145461]; CASP8 (IntAct) [PMID 34591642]; CCDC85B (IntAct/BioGRID) [PMID 26186194, 28514442]; CDK7 (BioGRID) [PMID 36042349]; CGAS (BioGRID) [PMID 30471916]; CLUAP1 (BioGRID) [PMID 29615496]; COPS6 (IntAct/BioGRID) [PMID 21145461]; DDRGK1 (BioGRID) [PMID 32160526, 32807901]; DNAJB1 (BioGRID) [PMID 35271311]; DOCK4 (BioGRID) [PMID 32203420]; DRG1 (BioGRID) [PMID 35271311]; DUSP6 (IntAct/BioGRID) [PMID 31980649]; EFTUD2 (BioGRID) [PMID 28515276]; FAAP100 (IntAct/BioGRID) [PMID 26186194, 28514442]; FGFR1 (IntAct/BioGRID) [PMID 31980649]; FOXA1 (BioGRID) [PMID 30572598]; FZR1 (BioGRID) [PMID 33306668]; G3BP2 (IntAct/BioGRID) [PMID 19615732, 35271311].
RPL22L1 interacts with GIGYF2 (IntAct) [PMID 33053355]; GRB2 (IntAct/BioGRID) [PMID 31980649]; HEY1 (BioGRID) [PMID 27129302]; ILF3 (BioGRID) [PMID 35271311]; ITFG1 (BioGRID) [PMID 25437307]; KIF14 (BioGRID) [PMID 31586073]; KIF23 (BioGRID) [PMID 31586073]; L3HYPDH (IntAct/BioGRID) [PMID 26186194, 28514442, 33961781]; LCK (IntAct/BioGRID) [PMID 31980649]; LDHD (IntAct/BioGRID) [PMID 26496610]; LOXL2 (BioGRID) [PMID 31409639]; LRRK2 (IntAct) [PMID 31046837]; MAD2L2 (IntAct/BioGRID) [PMID 29656893]; MAP2K5 (IntAct/BioGRID) [PMID 31980649]; MAPT (IntAct) [PMID 35063084]; MCM2 (BioGRID) [PMID 25963833]; MDM2 (BioGRID) [PMID 26186194]; MYC (BioGRID) [PMID 29467282, 35013218]; MYCN (BioGRID) [PMID 35013218]; NPC1 (BioGRID) [PMID 33144569]; NPM1 (BioGRID) [PMID 35271311]; NR2C2 (BioGRID) [PMID 30463901]; PLEKHG1 (BioGRID) [PMID 32203420]; PLEKHG4 (BioGRID) [PMID 32203420]; POU2F1 (BioGRID) [PMID 27465491].
RPL22L1 interacts with PTEN (BioGRID) [PMID 26561776, 31685992]; PTP4A2 (BioGRID) [PMID 27432908]; PTPN6 (BioGRID) [PMID 27432908]; PTPRR (IntAct/BioGRID) [PMID 31980649]; RAD21 (BioGRID) [PMID 22145905]; RARA (BioGRID) [PMID 35271311]; RC3H1 (BioGRID) [PMID 30209976]; RPL11 (BioGRID) [PMID 35271311]; RPL5 (BioGRID) [PMID 35271311]; RPS6KB2 (BioGRID) [PMID 25324306]; SDCBP2 (IntAct/BioGRID) [PMID 32296183]; SRP68 (BioGRID) [PMID 35271311]; STARD8 (BioGRID) [PMID 32203420]; STAU1 (BioGRID) [PMID 36232890]; TNIP2 (BioGRID) [PMID 27609421]; TRIM67 (BioGRID) [PMID 36215168]; TRIO (BioGRID) [PMID 32203420]; UBE2O (BioGRID) [PMID 36273042]; UFL1 (BioGRID) [PMID 32807901]; UNK (BioGRID) [PMID 25737280]; USP39 (IntAct/BioGRID) [PMID 19615732]; VAV1 (BioGRID) [PMID 32203420]; VMAC (IntAct/BioGRID) [PMID 26186194, 28514442, 33961781]; WWP2 (BioGRID) [PMID 31048545]; ZRANB1 (BioGRID) [PMID 35944360].